PID_ANTHRAX_PATHWAY
Rattus norvegicus, MSigDB C2, Enrichment Map gene sets

Note: members projected from human orthologs

Genes (15):
- Map2k2 (mitogen activated protein kinase kinase 2)
- Tnf (tumor necrosis factor)
- Il1b (interleukin 1 beta)
- Map2k1 (mitogen activated protein kinase kinase 1)
- Casp1 (caspase 1)
- Il18 (interleukin 18)
- Map2k3 (mitogen activated protein kinase kinase 3)
- Map2k4 (mitogen activated protein kinase kinase 4)
- Map2k7 (mitogen activated protein kinase kinase 7)
- Mapk1 (mitogen activated protein kinase 1)
- Antxr1 (ANTXR cell adhesion molecule 1)
- Mapk3 (mitogen activated protein kinase 3)
- Vcam1 (vascular cell adhesion molecule 1)
- Map2k6 (mitogen-activated protein kinase kinase 6)
- Pgr (progesterone receptor)
